sarcosine oxidase activity
Sus scrofa, Gene Ontology annotations

Catalysis of the reaction: H2O + O2 + sarcosine = formaldehyde + glycine + H2O2.

Identifier: GO:0008115
Parent terms: is a oxidoreductase activity, acting on the CH-NH group of donors, oxygen as acceptor
Aspect: molecular function
Evidence codes: IBA biological aspect of ancestor; IEA electronic annotation

Genes annotated directly (2):
- LOC100515508: enables, IBA
- PIPOX (pipecolic acid and sarcosine oxidase): enables, IEA; IBA
